Gene group: Death effector domain containing
Species: Homo sapiens
Database: HGNC gene groups
Identifier: HGNC group 1019

Members (7):
CASP10, CASP8, CFLAR, DEDD, DEDD2, FADD, PEA15
